Organism: Rattus norvegicus
Source: Gene Ontology annotations
Aspect: cellular component
Evidence codes: IBA biological aspect of ancestor; IDA direct assay; IEA electronic annotation; ISO sequence orthology

Genes annotated directly (2):
- Il12b (interleukin 12B): part of, IDA PMID:16716808; IBA; IEA; ISO
- Il12a (interleukin 12A): part of, IBA; ISO

GO term: interleukin-12 complex
A protein complex that is composed of an interleukin-12 alpha (p35, product of the IL12A gene) and an interleukin-12 beta subunit (p40, product of the IL12B gene) and is secreted into the extracellular space.
Identifier: GO:0043514
Synonyms: IL-12 complex
Parent terms: is a extracellular protein-containing complex
